19061838-TableS9a
Homo sapiens, Harmonizome dataset GeneSigDB Published Gene Signatures

Study: PMID:19061838
Link: http://genesigdb.org/genesigdb/signaturedetail.jsp?signatureId=19061838-TableS9a
Set type: PubMedID
Association: gene-PubMedID associations by PubMedID of publication reporting gene signature
Measurement: association by data aggregation

Genes (30):
ABCF2, ADSL, CDK4, CDKN3, CENPF, CHAF1A, CHEK1, COPS5, DDX1, EMG1, GCN1, HMGB2, HUWE1, IPO7, KIF11, KIF20A, LRPPRC, MCM2, MYBBP1A, NDC80, PNKP, POP7, RAD51AP1, RPL5, RSL1D1,
RUVBL2, SF3A1, SMC4, VTI1B, WARS2
